# calcium ion-regulated exocytosis of neurotransmitter

Organism: Drosophila melanogaster
Source: Gene Ontology annotations
Aspect: biological process
Evidence codes: IMP mutant phenotype

The release of a neurotransmitter into the synaptic cleft by exocytosis of synaptic vesicles, where the release step is dependent on a rise in cytosolic calcium ion levels.

Genes annotated directly (1):
- Syt1 (Synaptotagmin 1): involved in, IMP PMID:17709738

Further genes annotated to more specific terms (2):
Rop, shi

Identifier: GO:0048791
Parent terms: is a synaptic vesicle exocytosis; is a calcium-ion regulated exocytosis
Child terms with annotated genes: presynaptic dense core vesicle exocytosis (2)
